collagen receptor activity
Macaca mulatta, Gene Ontology annotations

Combining with a collagen and transmitting the signal from one side of the membrane to the other to initiate a change in cell activity.

Identifier: GO:0038064
Synonyms: transmembrane collagen receptor activity
Parent terms: is a transmembrane signaling receptor activity
Child terms with annotated genes: protein tyrosine kinase collagen receptor activity (2)
Aspect: molecular function
Evidence codes: IBA biological aspect of ancestor; IEA electronic annotation

Genes annotated directly (3):
- A0A1D5QT62: enables, IBA; IEA
- ITGA11 (integrin subunit alpha 11): enables, IEA
- ITGA2 (integrin subunit alpha 2): enables, IEA

Further genes annotated to more specific terms (2):
DDR1, DDR2
